NONHSAG013584
Homo sapiens, miEAA, NPInter mature

microRNAs (17):
- hsa-miR-100-5p
- hsa-miR-5195-3p
- hsa-miR-145-3p
- hsa-miR-133b
- hsa-miR-370-3p
- hsa-miR-1298-5p
- hsa-miR-136-3p
- hsa-miR-129-5p
- hsa-miR-151a-3p
- hsa-miR-4782-5p
- hsa-miR-384
- hsa-miR-346
- hsa-miR-187-3p
- hsa-miR-409-5p
- hsa-miR-9-5p
- hsa-miR-6866-3p
- hsa-miR-338-3p
